Disease: pleurisy
Species: Xenopus laevis
Database: Alliance of Genome Resources disease annotations
Description: A pleural disease that is characterized by inflammation of the pleura, the lining of the pleural cavity surrounding the lungs.
Identifier: DOID:10247
Synonyms: pleurisies; pleuritides; pleuritis
Parent terms: is a pleural disease; is a Respiratory Tract Infections
Evidence codes: IEA electronic annotation

Associated genes (4):
- csf3.L (colony stimulating factor 3 L homeolog): implicated via orthology, IEA based on CSF3 (Hsa)
- csf3.S (colony stimulating factor 3 S homeolog): implicated via orthology, IEA based on CSF3 (Hsa)
- serpine1.L (serpin peptidase inhibitor, clade E (nexin, plasminogen activator inhibitor type 1), member 1 L homeolog): implicated via orthology, IEA based on SERPINE1 (Hsa)
- serpine1.S (serpin peptidase inhibitor, clade E (nexin, plasminogen activator inhibitor type 1), member 1 S homeolog): implicated via orthology, IEA based on SERPINE1 (Hsa)
